Organism: Mus musculus
Source: miEAA, miRWalk GO mature

microRNAs (6):
mmu-miR-26a-5p, mmu-miR-301b-3p, mmu-miR-24-3p, mmu-miR-425-5p, mmu-miR-9-5p, mmu-miR-541-5p

microRNA set: GO0019229 regulation of vasoconstriction
